Organism: Homo sapiens
Source: Harmonizome dataset GeneRIF Biological Term Annotations
Set type: biological term
Association: gene-biological term associations from literature-supported statements describing functions of genes
Measurement: association by literature curation

Genes (7):
- BTRC (beta-transducin repeat containing E3 ubiquitin protein ligase)
- DEFB4A (defensin beta 4A)
- DUSP1 (dual specificity phosphatase 1)
- IFNAR1 (interferon alpha and beta receptor subunit 1)
- MAPK14 (mitogen-activated protein kinase 14)
- RUNX2 (RUNX family transcription factor 2)
- TBX5 (T-box transcription factor 5)

Gene set: hos
